chorea
Homo sapiens, Harmonizome dataset GeneRIF Biological Term Annotations

Chorea is a movement disease characterized by brief, quasi-purposeful, irregular contractions that are not repetitive or rhythmic, but appear to flow from one muscle to the next. (Experimental Factor Ontology, EFO_0004152)

Set type: biological term
Association: gene-biological term associations from literature-supported statements describing functions of genes
Measurement: association by literature curation

Genes (10):
- BDNF (brain derived neurotrophic factor)
- CXCL9 (C-X-C motif chemokine ligand 9)
- CXCL10 (C-X-C motif chemokine ligand 10)
- DRD3 (dopamine receptor D3)
- TARDBP (TAR DNA binding protein)
- NKX2-1 (NK2 homeobox 1)
- LYN (LYN proto-oncogene, Src family tyrosine kinase)
- PRRT2 (proline rich transmembrane protein 2)
- MAP2 (microtubule associated protein 2)
- MBL2 (mannose binding lectin 2)
